Organism: Drosophila melanogaster
Source: FlyEnrichr library GO Biological Process 2018
Set type: genes annotated to a Gene Ontology biological process

Genes (69):
Akt, Alk, AMPKalpha, btsz, Cad96Ca, Cad99C, CG10177, CG10738, CG1227, chico, Desat1, dop, Erk7, foxo, Gcn2, gig, Girdin, gt, hppy, Ilp2, Iml1, InR, Lamtor4, lic, lilli,
Lst8, LTV1, Madm, MAPk-Ak2, mbt, Mekk1, mio, mora, Myb, Myc, Myt1, Nipped-B, Nprl2, Nprl3, Nup44A, p38a, p38b, pbl, Pdk1, Pi3K21B, Pi3K92E, pico, Polr1B, Pten, raptor,
Ras85D, Rbf, Rheb, RhoGAP1A, RhoGAPp190, rictor, S6k, SCAR, Sema1a, SMSr, sNPF, Stacl, stg, Syx5, Tctp, Thor, mTor, trbl, Tsc1

Gene list: regulation of cell size (GO:0008361)
